Organism: Homo sapiens
Source: Human Phenotype Ontology gene annotations

Genes with this phenotype in their diseases (20):
- RFXAP (regulatory factor X associated protein): Immunodeficiency by defective expression of MHC class II (ORPHA:572, frequent); MHC class II deficiency 4 (OMIM:620817, 1/1)
- SLC39A4 (solute carrier family 39 member 4): acrodermatitis enteropathica (OMIM:201100)
- CIITA (class II major histocompatibility complex transactivator): Immunodeficiency by defective expression of MHC class II (ORPHA:572, frequent)
- PIK3CD (phosphatidylinositol-4,5-bisphosphate 3-kinase catalytic subunit delta): Activated PI3K-delta syndrome 1 (ORPHA:693661, occasional)
- CTLA4 (cytotoxic T-lymphocyte associated protein 4): Autoimmune lymphoproliferative syndrome due to CTLA4 haploinsuffiency (ORPHA:436159, occasional)
- IL12RB1 (interleukin 12 receptor subunit beta 1): Mendelian susceptibility to mycobacterial diseases due to complete IL12RB1 deficiency (ORPHA:319552, frequent)
- AMOTL1 (angiomotin like 1): craniofaciocardiohepatic syndrome (OMIM:621192, 2/2)
- GJB2 (gap junction protein beta 2): KID syndrome (ORPHA:477, occasional)
- RFXANK (regulatory factor X associated ankyrin containing protein): Immunodeficiency by defective expression of MHC class II (ORPHA:572, frequent)
- BTD (biotinidase): Biotinidase deficiency (ORPHA:79241, occasional)
- IL7R (interleukin 7 receptor): T-B+NK+ severe combined immunodeficiency due to IL-7Ralpha deficiency (ORPHA:169154, occasional)
- CD247 (CD247 molecule): T-B+NK+ severe combined immunodeficiency due to CD3delta/CD3epsilon/CD3zeta deficiency (ORPHA:169160, occasional); immunodeficiency 25 (OMIM:610163, 1/1)
- CD3E (CD3 epsilon subunit of T-cell receptor complex): T-B+NK+ severe combined immunodeficiency due to CD3delta/CD3epsilon/CD3zeta deficiency (ORPHA:169160, occasional)
- ZAP70 (zeta chain of T cell receptor associated protein kinase 70): combined immunodeficiency due to ZAP70 deficiency (OMIM:269840, 1/1)
- ZBTB24 (zinc finger and BTB domain containing 24): immunodeficiency-centromeric instability-facial anomalies syndrome 2 (OMIM:614069, 2/7)
- FOXN1 (forkhead box N1): T-cell immunodeficiency with thymic aplasia (ORPHA:83471, occasional)
- CD3D (CD3 delta subunit of T-cell receptor complex): T-B+NK+ severe combined immunodeficiency due to CD3delta/CD3epsilon/CD3zeta deficiency (ORPHA:169160, occasional)
- RFX5 (regulatory factor X5): Immunodeficiency by defective expression of MHC class II (ORPHA:572, frequent)
- GJB6 (gap junction protein beta 6): KID syndrome (ORPHA:477, occasional)
- DOCK8 (dedicator of cytokinesis 8): Combined immunodeficiency due to DOCK8 deficiency (ORPHA:217390, very frequent)

Phenotype: Recurrent Candida infection
Increased susceptibility to Candida infections as manifested by recurrent episodes of Candida infection.
Identifier: HP:0005401
Synonyms: Chronic candidiasis; Frequent candida infections; Persistent Candida infection; Recurrent candida infections; Recurrent candidiasis
Parent terms: is a Recurrent fungal infections; is a Unusual Candida infection
